Fibroblast, Carotid artery
Mus musculus, CellMarker 2.0

Cell Ontology: CL:0000057
Papers: Endothelial Reprogramming by Disturbed Flow Revealed by Single-Cell RNA and Chromatin Accessibility Study. Cell reports 2020 (PMID 33326796)
Tissue: Carotid artery
Condition: normal

Marker genes (3):
- Dpep1 (dipeptidase 1): experiment (PMID 33326796)
- Lum (lumican): experiment (PMID 33326796)
- Medag (mesenteric estrogen dependent adipogenesis): experiment (PMID 33326796)
